Pathway: Glycosphingolipid biosynthesis - neolactoseries
Species: Homo sapiens
Database: EHMN, ConsensusPathDB

Genes (16):
COPB1, COPB2, COPG1, ARCN1, B3GNT2, FUT9, B4GAT1, ABO, COPA, FUT1, GCNT2, ST3GAL6, COPG2, ST8SIA1, COPE, FUT2
